# ZNF132 (zinc finger protein 132)

Organism: Homo sapiens
Source: ChEA3 tissue library, breast
Content: genes co-expressed with the factor in samples of this tissue

Co-expressed genes (300):
HSP90B1, CD44, RAG1, CTD-2015B23.2, COX7B2, RP11-536P16.4, RP11-420O16.2, PDIA3, COPB1, ABCB10P4, DPRX, IGHVII-44-2, FBXO3, HPRT1P1, RNASEH1P1, AC126365.1, SLC66A1LP, LVRN, UGT1A10, IGHVIII-38-1, NAA11, ZNF280A, OLR1, RP11-697E23.1, GTSF1,
WBP1LP7, RP1-97D16.1, CD59, DPPA2, CCNB3, RP11-983G14.5, IGHV3-42, CDKL2, RP11-244B22.7, UPK1B, CLDN17, RP11-32B5.2, SLC35G2, BMAL2, SPANXD, MAB21L1, PSMA1, SMIM13, SOHLH2, OR7E156P, RP11-443P15.2, MAGEA9, RRAS2, NBEAP1, RP11-467L19.6,
PPP4R3C, ARL6, ABCB10P3, ZNF614, DDX53, CLIP4, MED21, BTBD10, CYCSP6, CNOT6LP1, MSANTD4, MET, H2BW2, HMGN4, SLC31A1P1, KRTAP6-1, UGT1A13P, FAR1, RP11-114H23.3, HMSD, ALKBH8, RP11-231I13.2, ULK4P2, FAM3C, AGPS,
RP11-12P19.2, PORCN, AL022067.1, AC084219.2, RP13-177J6.3, LIG4, NLRP3P1, DLGAP3, CNTN5, RP11-124G5.1, OSTN, FDPSP8, FBXO10, RP11-529J17.5, DUX4L17, RP11-147K6.1, SLC7A11, RXFP3, BCAT1, FOXQ1, PPP2R1B, RP11-166N6.1, TRAM1L1, REN, DDIT4L,
ADGRA1, OR6Q1, CTC-425K20.1, ITGB1, FASTKD3, UCHL1, SDHD, SLC30A6, POLR2B, AK3P3, REP15, RP1-273G13.2, APIP, PPFIBP1, RP11-339B21.8, DUX4L37, STEAP1B, ST7L, DLG1, RP11-314N2.2, RP11-211N8.6, RP11-81A22.5, RP11-560A7.1, COX15, DUX4L26,
GFM2, DUX4L27, SLC25A3P1, TGFA, KRT8P27, OR10AH1P, OR3A3, TRPC7, TRPC3, AMMECR1LP1, TRIM44, RP1-48J14.1, RESP18, STK25P1, RP11-591L14.1, OR4C3, RP11-174E22.2, NCKAP1, CLDND1, ST6GALNAC6, CTD-2533K21.2, CTD-3187F8.12, NANOGP7, RP13-254B10.1, OR6K6,
HMGN2P28, ATP5PBP6, NT5C1A, RP11-541H12.1, AC009892.2, UNC93B8, LL22NC03-22A12.9, KRTAP9-7, IGLVIVOR22-2, RP11-281P11.1, HOMER2P1, PLEKHG5, CPOX, AC068042.1, SOCS2P1, CCT8L2, RP11-815I9.3, CICP5, SOAT2, KIAA0586, OR2C3, GU182352.1, SMCP, RP11-452D2.1, RCC2P8,
CHAC2, GLRX3, RP11-182E14.1, HAUS8P1, CXorf51B, ITCH, AC008746.10, OR6B1, SQSTM1P1, IGHV7-40, ATP13A3, PRKD3, CEACAM21, RP11-66N11.6, MARK1, CCER1, RP11-552O4.2, BECN2, MRGPRX4, VSTM5, CEACAM16, WI2-2118C23.2, RP11-162O12.1, ADRB3, EHF,
PLA2G4A, FAT1, TMED5, B3GNT6, AC005034.2, AC005255.5, KRT33B, MTCYBP19, PRDX2P1, CWC22, RPL23AP14, CT47A6, RP11-481L19.2, RP11-106M3.2, RP11-192B18.1, PRSS46P, OR5D18, GAS2L1, MLLT11, TMED10P2, GS1-466O4.3, ST13P11, AADACP1, LL22NC03-48A11.14, NDFIP2,
WIZP1, CICP26, RP11-196G18.1, SDCBP2P1, OR13E1P, PVALEF, CALR, KIAA0753, CABP2, RP11-235P11.1, CCIN, RP11-486E2.1, NEK7, TNFRSF21, ATG14, NFE2L2, GPN1, IZUMO4, PRNP, SYN2, BLOC1S5-TXNDC5, SUMO1P1, CAPRIN1, MTND6P19, FKBP4P2,
RP11-26C10.1, SOAT1, ERLIN1, SRPK1, TEAD1, AC087499.7, TP63, NIPA2, HEPHL1, RP1-102E24.6, AC027612.1, KY, RP11-312J18.7, DNM1L, OR4C45, JAKMIP2, TMEM198, USP49, ACE3P, EXOSC4, ZNF804A, CORO1C, BEND5, CHST11, OR51F1,
IPO8, HMGN1P32, SPAG11A, AARS1P1, LDHA, AC093724.2, TRIM49, OR4A15, RPL23AP88, UNC93B2, AC016700.4, SLC22A13, SLC39A10, PRKRA, SST, HOXA1, CTC-339O9.2, CLCNKB, DCBLD2, FAM3C2P, EIF5A2, UBA6, PTPN20CP, NFE2L3, NALF2
